# Proteins with Altered Expression in Endometrial Cancer

Organism: Homo sapiens
Source: Enrichr library Elsevier Pathway Collection
Set type: genes taking part in a curated pathway
Resource: http://www.transgene.ru/disease-pathways/

Genes (23):
AKT1 CDH1 CDKN2A CLDN3 CLDN4 EGFR EPCAM ERBB2 ESR1 FGF2 FGFR2 FLT1 FLT4 IGF1 IGF1R IGF2 INS KDR PGR TGFA VEGFA WNT10B WNT7A
